Disease: Diamond-Blackfan anemia
Species: Mus musculus
Database: Rat Genome Database disease ontology annotations
Description: A pure red-cell aplasia that is characterized by anemia (low red blood cell counts) with decreased erythroid progenitors in the bone marrow and has material basis insufficient levels of red blood cells due to bone marrow dysfunction.
Identifier: DOID:1339
Synonyms: Aase syndrome; BDS; Blackfan Diamond disease; Blackfan Diamond syndrome; chronic congenital agenerative anemia; chronic congenital aregenerative anemia
Parent terms: is a pure red-cell aplasia
Child terms with annotated genes: Diamond-Blackfan anemia 21 (1); Diamond-Blackfan anemia 7 (1); Diamond-Blackfan anemia 6 (1); Diamond-Blackfan anemia 17 (1); Diamond-Blackfan anemia 8 (1); Diamond-Blackfan anemia 12 (1); Diamond-Blackfan anemia 5 (1); Diamond-Blackfan anemia 9 (2); Diamond-Blackfan anemia 19 (1); Diamond-Blackfan anemia 3 (1); Diamond-Blackfan anemia 10 (1); Diamond-Blackfan anemia 13 (1); Diamond-Blackfan anemia 4 (1); Diamond-Blackfan anemia 20 (1); Diamond-Blackfan anemia 11 (1); Diamond-Blackfan anemia 16 (1); Diamond-Blackfan anemia 15 with mandibulofacial dysostosis (1); Diamond-Blackfan anemia 1 (1); Diamond-Blackfan anemia 18 (1); Diamond-Blackfan anemia 14 with mandibulofacial dysostosis (1); Diamond-Blackfan Anemia-Like (2)
Evidence codes: IAGP association of genotype and phenotype; ISO sequence orthology

Genes annotated directly (25):
- Dipk1a (divergent protein kinase domain 1A): ISO from ClinVar PMID:28492532
- Dyrk1b (dual-specificity tyrosine phosphorylation regulated kinase 1b): ISO from ClinVar PMID:28492532
- Flvcr1 (feline leukemia virus subgroup C cellular receptor 1): IAGP from MouseDO
- Gata1 (GATA binding protein 1): ISO from ClinVar PMID:11566888
- Gh (growth hormone): treatment, ISO PMID:25492299
- Klf1 (Kruppel-like transcription factor 1 (erythroid)): ISO PMID:22965552
- Mia (MIA SH3 domain containing): ISO from ClinVar PMID:28492532
- Rabac1 (Rab acceptor 1 (prenylated)): ISO from ClinVar PMID:28492532
- Rpl11 (ribosomal protein L11): ISO from ClinVar PMID:16199547
- Rpl19 (ribosomal protein L19): ISO from ClinVar PMID:28492532
- Rpl26 (ribosomal protein L26): ISO from ClinVar PMID:17576681
- Rpl31 (ribosomal protein L31): ISO from ClinVar PMID:25042156
- Rpl4 (ribosomal protein L4): ISO from ClinVar
- Rpl5 (ribosomal protein L5): ISO from ClinVar PMID:17576681
- Rpl9 (ribosomal protein L9): ISO from ClinVar PMID:17576681
- Rps10 (ribosomal protein S10): ISO from ClinVar PMID:20159986
- Rps17 (ribosomal protein S17): ISO from CTD PMID:17647292; ISO from ClinVar PMID:25741868
- Rps19 (ribosomal protein S19): ISO from CTD; ISO from ClinVar PMID:10590074; ISO PMID:15523650; 1 more
- Rps20 (ribosomal protein S20): ISO from ClinVar PMID:25741868
- Rps24 (ribosomal protein S24): ISO from ClinVar PMID:17186470
- Rps26 (ribosomal protein S26): ISO from ClinVar PMID:16199547
- Rps28 (ribosomal protein S28): ISO from ClinVar
- Rps7 (ribosomal protein S7): ISO from ClinVar PMID:26136524
- Rpsa (ribosomal protein SA): IAGP from MouseDO
- Zfp780b (zinc finger protein 780B): ISO from ClinVar PMID:28492532

Further genes annotated to more specific terms (13):
- Rps15a (ribosomal protein S15A)
- Tsr2 (TSR2 20S rRNA accumulation)
- Ikzf1 (IKAROS family zinc finger 1)
- Rpl27 (ribosomal protein L27)
- Epo (erythropoietin)
- Rpl18 (ribosomal protein L18)
- Heatr3 (HEAT repeat containing 3)
- Rps29 (ribosomal protein S29)
- Phldb1 (pleckstrin homology like domain, family B, member 1)
- Rps27 (ribosomal protein S27)
- Rpl35 (ribosomal protein L35)
- Rpl35a (ribosomal protein L35A)
- Rpl15 (ribosomal protein L15)
